Set: alzheimer's disease
Species: Homo sapiens
Database: Harmonizome dataset DISEASES Curated Gene-Disease Association Evidence Scores
Description: A tauopathy that results in progressive memory loss, impaired thinking, disorientation, and changes in personality and mood starting and leads in advanced cases to a profound decline in cognitive and physical functioning and is marked histologically by the degeneration of brain neurons especially in the cerebral cortex and by the presence of neurofibrillary tangles and plaques containing beta-amyloid. It is characterized by memory lapses, confusion, emotional instability and progressive loss of mental ability. (Human Disease Ontology, DOID_10652)
Set type: disease
Association: gene-disease associations by integrating evidence from manual literature curation
Measurement: association by literature curation

Genes (14):
ADAM10, APOE, APP, CTSD, GSK3A, GSK3B, MAPT, PLD3, PPP5C, PSEN1, PSEN2, RALGPS2, SNCA, SORL1
